Organism: Homo sapiens
Source: DisGeNET, all sources
Class: Mental or Behavioral Dysfunction

Score 0.1 to 0.3 (6):
GABRA1 GABRB3 GABRG2 SLC2A1 JRK CACNA1H

Score below 0.1, mostly text-mined (1):
- DRD3 (dopamine receptor D3)

Disease: Punding
UMLS: C1963933
